U4 snRNP
Candida albicans SC5314, Gene Ontology annotations

A ribonucleoprotein complex that contains small nuclear RNA U4, a heptameric ring of Sm proteins, as well as several proteins that are unique to the U4 snRNP, most of which remain associated with the U4 snRNA both while the U4 snRNP is free or assembled into the U4/U6 snRNP or into a series of spliceosomal complexes.

Identifier: GO:0005687
Synonyms: snRNP U4
Parent terms: is a spliceosomal snRNP complex
Aspect: cellular component
Evidence codes: IBA biological aspect of ancestor

Genes annotated directly: part of, IBA (6):
- CAALFM_C206650CA (U4/U6-U5 snRNP complex subunit)
- SMB1
- SMD1
- SMD3 (mRNA splicing protein)
- SME1
- SMX2
